ubiquitin protein ligase binding
Aspergillus nidulans FGSC A4, Gene Ontology annotations

Binding to a ubiquitin protein ligase enzyme, any of the E3 proteins.

Identifier: GO:0031625
Synonyms: ubiquitin ligase binding
Parent terms: is a ubiquitin-like protein ligase binding
Aspect: molecular function
Evidence codes: IBA biological aspect of ancestor; IEA electronic annotation

Genes annotated directly (3):
- ANIA_10008 (cullin family protein): enables, IBA; IEA
- culA (cullin CDC53): enables, IBA; IEA
- ANIA_03939 (cullin culC): enables, IBA; IEA

Genes annotated directly: enables, IEA (4):
- rpt4 (proteasome regulatory particle base subunit RPT4)
- ANIA_01700 (proteasome regulatory particle base subunit RPN2)
- ANIA_06988 (proteasome regulatory particle base subunit RPT6)
- rpt1 (proteasome regulatory particle base subunit RPT1)

Genes annotated directly: enables, IBA (10):
- ANIA_00056 (alpha-arrestin artA)
- ANIA_01089 (protein artB)
- ANIA_01741 (uncharacterized protein)
- ANIA_03302 (protein artF)
- ANIA_05453 (arrestin (or S-antigen), N-terminal domain protein)
- ANIA_08222 (uncharacterized protein)
- ANIA_09105 (arrestin-like protein artD)
- apyA
- creD
- palF
